Cell type: Multilymphoid progenitor cell, Umbilical cord blood (part 1 of 2)
Species: Homo sapiens
Database: CellMarker 2.0
Papers: Single-cell analysis reveals the continuum of human lympho-myeloid progenitor cells. Nature immunology 2017 (PMID 29167569)
Tissue: Umbilical cord blood
Condition: normal

Marker genes (597):
- SPATA21 (spermatogenesis associated 21): single-cell sequencing (PMID 29167569)
- RPS4XP16: single-cell sequencing (PMID 29167569)
- LCK: single-cell sequencing (PMID 29167569)
- CD79A: single-cell sequencing (PMID 29167569)
- CMIP: single-cell sequencing (PMID 29167569)
- MGAM: single-cell sequencing (PMID 29167569)
- ZSCAN30: single-cell sequencing (PMID 29167569)
- ZC3H13: single-cell sequencing (PMID 29167569)
- AKAP7: single-cell sequencing (PMID 29167569)
- PIK3C2B: single-cell sequencing (PMID 29167569)
- NHERF1: single-cell sequencing (PMID 29167569)
- TCF3: single-cell sequencing (PMID 29167569)
- LINC01554: single-cell sequencing (PMID 29167569)
- ANKHD1-EIF4EBP3: single-cell sequencing (PMID 29167569)
- GSDMB (gasdermin B): single-cell sequencing (PMID 29167569)
- H2BC12: reported as HIST1H2BK; single-cell sequencing (PMID 29167569)
- MOK: single-cell sequencing (PMID 29167569)
- HERPUD1: single-cell sequencing (PMID 29167569)
- LGSN: single-cell sequencing (PMID 29167569)
- DTX3 (deltex E3 ubiquitin ligase 3): single-cell sequencing (PMID 29167569)
- MEF2C: single-cell sequencing (PMID 29167569)
- INO80: single-cell sequencing (PMID 29167569)
- LINC02901: reported as C6orf99; single-cell sequencing (PMID 29167569)
- PDE7A (phosphodiesterase 7A): single-cell sequencing (PMID 29167569)
- JUNB: single-cell sequencing (PMID 29167569)
- FCGR3B: single-cell sequencing (PMID 29167569)
- IFNG: single-cell sequencing (PMID 29167569)
- KMT2B: single-cell sequencing (PMID 29167569)
- AMPD2: single-cell sequencing (PMID 29167569)
- TMSB10: single-cell sequencing (PMID 29167569)
- KLRB1 (killer cell lectin like receptor B1): single-cell sequencing (PMID 29167569)
- ATAD3B: single-cell sequencing (PMID 29167569)
- TNS3: single-cell sequencing (PMID 29167569)
- NIBAN3: reported as FAM129C; single-cell sequencing (PMID 29167569)
- SNHG7: single-cell sequencing (PMID 29167569)
- EPB42: single-cell sequencing (PMID 29167569)
- IFFO2: single-cell sequencing (PMID 29167569)
- FMN1: single-cell sequencing (PMID 29167569)
- SLC35E3: single-cell sequencing (PMID 29167569)
- RANBP10: single-cell sequencing (PMID 29167569)
- PPP1R10 (protein phosphatase 1 regulatory subunit 10): single-cell sequencing (PMID 29167569)
- NEGR1: single-cell sequencing (PMID 29167569)
- ST20-AS1: single-cell sequencing (PMID 29167569)
- HOXA3: single-cell sequencing (PMID 29167569)
- SIN3B: single-cell sequencing (PMID 29167569)
- CREG2: single-cell sequencing (PMID 29167569)
- IL7R: single-cell sequencing (PMID 29167569)
- ZNF740: single-cell sequencing (PMID 29167569)
- GALNT2 (polypeptide N-acetylgalactosaminyltransferase 2): single-cell sequencing (PMID 29167569)
- H4C9: reported as HIST1H4I; single-cell sequencing (PMID 29167569)
- HLA-B: single-cell sequencing (PMID 29167569)
- PIK3R1: single-cell sequencing (PMID 29167569)
- PCSK5: single-cell sequencing (PMID 29167569)
- SRP72P2: single-cell sequencing (PMID 29167569)
- CAV1: single-cell sequencing (PMID 29167569)
- RAB33A (RAB33A, member RAS oncogene family): single-cell sequencing (PMID 29167569)
- POMT1: single-cell sequencing (PMID 29167569)
- TPT1-AS1: single-cell sequencing (PMID 29167569)
- CUTA: single-cell sequencing (PMID 29167569)
- SOX11: single-cell sequencing (PMID 29167569)
- CAMK2G: single-cell sequencing (PMID 29167569)
- ATP11A-AS1: single-cell sequencing (PMID 29167569)
- CYFIP2: single-cell sequencing (PMID 29167569)
- NAA60: single-cell sequencing (PMID 29167569)
- TOP3A: single-cell sequencing (PMID 29167569)
- SOX2-OT: single-cell sequencing (PMID 29167569)
- RBPMS: single-cell sequencing (PMID 29167569)
- FAM219A: single-cell sequencing (PMID 29167569)
- IGF2R: single-cell sequencing (PMID 29167569)
- SLC13A4: single-cell sequencing (PMID 29167569)
- TNFSF11: single-cell sequencing (PMID 29167569)
- USF2: single-cell sequencing (PMID 29167569)
- DYRK2: single-cell sequencing (PMID 29167569)
- ZNF606: single-cell sequencing (PMID 29167569)
- NHLRC3: single-cell sequencing (PMID 29167569)
- MN1: single-cell sequencing (PMID 29167569)
- CCDC6: single-cell sequencing (PMID 29167569)
- AGER: single-cell sequencing (PMID 29167569)
- STX6: single-cell sequencing (PMID 29167569)
- CTSD: single-cell sequencing (PMID 29167569)
- MAP1A: single-cell sequencing (PMID 29167569)
- VPS13D: single-cell sequencing (PMID 29167569)
- RETREG1: reported as FAM134B; single-cell sequencing (PMID 29167569)
- TRIB2: single-cell sequencing (PMID 29167569)
- AP2A2: single-cell sequencing (PMID 29167569)
- ZNF274: single-cell sequencing (PMID 29167569)
- ID2: single-cell sequencing (PMID 29167569)
- ARHGEF1: single-cell sequencing (PMID 29167569)
- MPRIP: single-cell sequencing (PMID 29167569)
- FAM222B: single-cell sequencing (PMID 29167569)
- ITPKB: single-cell sequencing (PMID 29167569)
- FCHSD2: single-cell sequencing (PMID 29167569)
- SLC8B1: single-cell sequencing (PMID 29167569)
- TMEM106A: single-cell sequencing (PMID 29167569)
- BTG1: single-cell sequencing (PMID 29167569)
- ZYX: single-cell sequencing (PMID 29167569)
- KIAA2013: single-cell sequencing (PMID 29167569)
- SNHG6: single-cell sequencing (PMID 29167569)
- LENG8-AS1: single-cell sequencing (PMID 29167569)
- CXCL16: single-cell sequencing (PMID 29167569)
- MVD: single-cell sequencing (PMID 29167569)
- CCZ1: single-cell sequencing (PMID 29167569)
- GRIK1: single-cell sequencing (PMID 29167569)
- HNRNPUL1: single-cell sequencing (PMID 29167569)
- DPP9: single-cell sequencing (PMID 29167569)
- MRPL55: single-cell sequencing (PMID 29167569)
- TCF4: single-cell sequencing (PMID 29167569)
- SH3GL1P1: single-cell sequencing (PMID 29167569)
- LY86: single-cell sequencing (PMID 29167569)
- ZP1: single-cell sequencing (PMID 29167569)
- CIRSR: single-cell sequencing (PMID 29167569)
- PILRB: single-cell sequencing (PMID 29167569)
- AFF1: single-cell sequencing (PMID 29167569)
- MREG: single-cell sequencing (PMID 29167569)
- IER2: single-cell sequencing (PMID 29167569)
- SON: single-cell sequencing (PMID 29167569)
- DVL1: single-cell sequencing (PMID 29167569)
- EIF4A1: single-cell sequencing (PMID 29167569)
- FFAR2: single-cell sequencing (PMID 29167569)
- MANEA-DT: reported as MANEA-AS1; single-cell sequencing (PMID 29167569)
- TMEM192: single-cell sequencing (PMID 29167569)
- PPP1R12C: single-cell sequencing (PMID 29167569)
- GNAI2: single-cell sequencing (PMID 29167569)
- NR3C1: single-cell sequencing (PMID 29167569)
- TBX10: single-cell sequencing (PMID 29167569)
- ARHGEF7 (Rho guanine nucleotide exchange factor 7): single-cell sequencing (PMID 29167569)
- NLRP1: single-cell sequencing (PMID 29167569)
- SLC4A4: single-cell sequencing (PMID 29167569)
- USP36 (ubiquitin specific peptidase 36): single-cell sequencing (PMID 29167569)
- LSM7: single-cell sequencing (PMID 29167569)
- ZNF532: single-cell sequencing (PMID 29167569)
- ZNF843: single-cell sequencing (PMID 29167569)
- ANKS3: single-cell sequencing (PMID 29167569)
- DGKD: single-cell sequencing (PMID 29167569)
- MINAR1: reported as KIAA1024; single-cell sequencing (PMID 29167569)
- ADGRE1: single-cell sequencing (PMID 29167569)
- DNASE2: single-cell sequencing (PMID 29167569)
- MAPKBP1: single-cell sequencing (PMID 29167569)
- UPF2: single-cell sequencing (PMID 29167569)
- LTB: single-cell sequencing (PMID 29167569)
- ZNF133: single-cell sequencing (PMID 29167569)
- PIP5KL1: single-cell sequencing (PMID 29167569)
- GALNT6: single-cell sequencing (PMID 29167569)
- RELB: single-cell sequencing (PMID 29167569)
- ZFAND2A: single-cell sequencing (PMID 29167569)
- JUND: single-cell sequencing (PMID 29167569)
- BTN2A1: single-cell sequencing (PMID 29167569)
- IL24: single-cell sequencing (PMID 29167569)
- TMEM38A: single-cell sequencing (PMID 29167569)
- ACIN1: single-cell sequencing (PMID 29167569)
- MARF1: reported as KIAA0430; single-cell sequencing (PMID 29167569)
- TSC22D1 (TSC22 domain family member 1): single-cell sequencing (PMID 29167569)
- RUNX3: single-cell sequencing (PMID 29167569)
- SPRTN: single-cell sequencing (PMID 29167569)
- KCNMB1: single-cell sequencing (PMID 29167569)
- ATP9A: single-cell sequencing (PMID 29167569)
- MYO9B: single-cell sequencing (PMID 29167569)
- MAGEE1 (MAGE family member E1): single-cell sequencing (PMID 29167569)
- SPON1: single-cell sequencing (PMID 29167569)
- PRMT6 (protein arginine methyltransferase 6): single-cell sequencing (PMID 29167569)
- PANX2: single-cell sequencing (PMID 29167569)
- SAP30L-AS1: single-cell sequencing (PMID 29167569)
- LAIR2: single-cell sequencing (PMID 29167569)
- OVGP1: single-cell sequencing (PMID 29167569)
- MGRN1: single-cell sequencing (PMID 29167569)
- MEX3C: single-cell sequencing (PMID 29167569)
- IER5: single-cell sequencing (PMID 29167569)
- THAP12P3: reported as PRKRIRP3; single-cell sequencing (PMID 29167569)
- SYN3 (synapsin III): single-cell sequencing (PMID 29167569)
- CNTNAP1: single-cell sequencing (PMID 29167569)
- FZD8: single-cell sequencing (PMID 29167569)
- ATN1 (atrophin 1): single-cell sequencing (PMID 29167569)
- ZNRD2: reported as SSSCA1; single-cell sequencing (PMID 29167569)
- ELP5: single-cell sequencing (PMID 29167569)
- FAM157C: single-cell sequencing (PMID 29167569)
- SEMA3C: single-cell sequencing (PMID 29167569)
- FOSB: single-cell sequencing (PMID 29167569)
- AMN1: single-cell sequencing (PMID 29167569)
- AFF3: single-cell sequencing (PMID 29167569)
- ZBTB8A (zinc finger and BTB domain containing 8A): single-cell sequencing (PMID 29167569)
- LRWD1 (leucine rich repeats and WD repeat domain containing 1): single-cell sequencing (PMID 29167569)
- TPM2: single-cell sequencing (PMID 29167569)
- RGL4: single-cell sequencing (PMID 29167569)
- SHFL: reported as C19orf66; single-cell sequencing (PMID 29167569)
- PIM3: single-cell sequencing (PMID 29167569)
- FOXN3: single-cell sequencing (PMID 29167569)
- SUSD1: single-cell sequencing (PMID 29167569)
- PATJ: reported as INADL; single-cell sequencing (PMID 29167569)
- CSN1S1 (casein alpha s1): single-cell sequencing (PMID 29167569)
- CCDC9B: reported as C15orf52; single-cell sequencing (PMID 29167569)
- IQGAP2: single-cell sequencing (PMID 29167569)
- CLMB: single-cell sequencing (PMID 29167569)
- RNF220 (ring finger protein 220): single-cell sequencing (PMID 29167569)
- CUBN: single-cell sequencing (PMID 29167569)
- HIVEP1: single-cell sequencing (PMID 29167569)
- BCL2A1: single-cell sequencing (PMID 29167569)
- PI4KA: single-cell sequencing (PMID 29167569)
- TRAPPC2B: single-cell sequencing (PMID 29167569)
- CNOT1: single-cell sequencing (PMID 29167569)
- BASP1: single-cell sequencing (PMID 29167569)
- SIVA1: single-cell sequencing (PMID 29167569)
- CABP4: single-cell sequencing (PMID 29167569)
- C2CD2L (C2CD2 like): single-cell sequencing (PMID 29167569)
- YPEL3: single-cell sequencing (PMID 29167569)
- MVK: single-cell sequencing (PMID 29167569)
- CDKN2D: single-cell sequencing (PMID 29167569)
- FMNL3: single-cell sequencing (PMID 29167569)
- ACAP1: single-cell sequencing (PMID 29167569)
- SLC8A1-AS1 (SLC8A1 antisense RNA 1): single-cell sequencing (PMID 29167569)
- SSBP3: single-cell sequencing (PMID 29167569)
- DOK2 (docking protein 2): single-cell sequencing (PMID 29167569)
- RBM17: single-cell sequencing (PMID 29167569)
- TRBC2: single-cell sequencing (PMID 29167569)
- MYPOP: single-cell sequencing (PMID 29167569)
- ABCA7: single-cell sequencing (PMID 29167569)
- NKIRAS1: single-cell sequencing (PMID 29167569)
- PAK1: single-cell sequencing (PMID 29167569)
- DLGAP1-AS1: single-cell sequencing (PMID 29167569)
- HIVEP3: single-cell sequencing (PMID 29167569)
- GNPTAB: single-cell sequencing (PMID 29167569)
- GUSBP2: single-cell sequencing (PMID 29167569)
- CMYA5: single-cell sequencing (PMID 29167569)
- PET100: single-cell sequencing (PMID 29167569)
- ZFAS1: single-cell sequencing (PMID 29167569)
- SCN11A: single-cell sequencing (PMID 29167569)
- FFAR1: single-cell sequencing (PMID 29167569)
- SNRNP70: single-cell sequencing (PMID 29167569)
- PFDN5: single-cell sequencing (PMID 29167569)
- CMPK2: single-cell sequencing (PMID 29167569)
- IGFBP6 (insulin like growth factor binding protein 6): single-cell sequencing (PMID 29167569)
- KDM7A (lysine demethylase 7A): single-cell sequencing (PMID 29167569)
- CRELD2: single-cell sequencing (PMID 29167569)
- EFNB2: single-cell sequencing (PMID 29167569)
- MZF1-AS1: single-cell sequencing (PMID 29167569)
- MSL1: single-cell sequencing (PMID 29167569)
- RASAL3: single-cell sequencing (PMID 29167569)
- AMPH: single-cell sequencing (PMID 29167569)
- DHX8: single-cell sequencing (PMID 29167569)
- STAT6: single-cell sequencing (PMID 29167569)
- WDR20 (WD repeat domain 20): single-cell sequencing (PMID 29167569)
- SRSF4: single-cell sequencing (PMID 29167569)
- ZNF608: single-cell sequencing (PMID 29167569)
- PAFAH2: single-cell sequencing (PMID 29167569)
- BTN3A1: single-cell sequencing (PMID 29167569)
- EMC8: single-cell sequencing (PMID 29167569)
- PDE9A: single-cell sequencing (PMID 29167569)
- MTURN: single-cell sequencing (PMID 29167569)
- HECW2: single-cell sequencing (PMID 29167569)
- TAF5: single-cell sequencing (PMID 29167569)
- DUSP1: single-cell sequencing (PMID 29167569)
- CSNK1E: single-cell sequencing (PMID 29167569)
- TRAT1: single-cell sequencing (PMID 29167569)
- ADGRL1: single-cell sequencing (PMID 29167569)
- DOC2GP: single-cell sequencing (PMID 29167569)
- WDR53: single-cell sequencing (PMID 29167569)
- ZNF430: single-cell sequencing (PMID 29167569)
- IL18RAP: single-cell sequencing (PMID 29167569)
- HES1: single-cell sequencing (PMID 29167569)
- CDYL: single-cell sequencing (PMID 29167569)
- SOX4: single-cell sequencing (PMID 29167569)
- ADAMTS6: single-cell sequencing (PMID 29167569)
- PIEZO1: single-cell sequencing (PMID 29167569)
- PPP1R16B: single-cell sequencing (PMID 29167569)
- MB: single-cell sequencing (PMID 29167569)
- RAMAC (RNA guanine-7 methyltransferase activating subunit): reported as FAM103A1; single-cell sequencing (PMID 29167569)
- EZH1: single-cell sequencing (PMID 29167569)
- TFE3: single-cell sequencing (PMID 29167569)
- NFIA-AS2: single-cell sequencing (PMID 29167569)
- YTHDF1: single-cell sequencing (PMID 29167569)
- ADAP1: single-cell sequencing (PMID 29167569)
- PALD1: single-cell sequencing (PMID 29167569)
- HHLA1: single-cell sequencing (PMID 29167569)
- IL10: single-cell sequencing (PMID 29167569)
- RHOH: single-cell sequencing (PMID 29167569)
- STK4: single-cell sequencing (PMID 29167569)
- FURIN: single-cell sequencing (PMID 29167569)
- NFKBIA: single-cell sequencing (PMID 29167569)
- NEDD9: single-cell sequencing (PMID 29167569)
- CROCCP2 (CROCC pseudogene 2): single-cell sequencing (PMID 29167569)
- TCF7: single-cell sequencing (PMID 29167569)
- SLC15A4: single-cell sequencing (PMID 29167569)
- SYT4: single-cell sequencing (PMID 29167569)
- CAMK4: single-cell sequencing (PMID 29167569)
- RPL32P3: single-cell sequencing (PMID 29167569)
- MLXIP (MLX interacting protein): single-cell sequencing (PMID 29167569)
- EFR3B: single-cell sequencing (PMID 29167569)
- DPF1: single-cell sequencing (PMID 29167569)
- LMBR1L: single-cell sequencing (PMID 29167569)
- CSRNP1: single-cell sequencing (PMID 29167569)
- ABCG2: single-cell sequencing (PMID 29167569)
- SLC38A1: single-cell sequencing (PMID 29167569)
- CDH9: single-cell sequencing (PMID 29167569)
- DUSP22: single-cell sequencing (PMID 29167569)
- RBM38: single-cell sequencing (PMID 29167569)
- LEF1: single-cell sequencing (PMID 29167569)
- CHRNA3: single-cell sequencing (PMID 29167569)
- KDM2B: single-cell sequencing (PMID 29167569)
- RNU6-645P: single-cell sequencing (PMID 29167569)
- STRBP: single-cell sequencing (PMID 29167569)
- PAQR6: single-cell sequencing (PMID 29167569)
- DIPK1A: reported as FAM69A; single-cell sequencing (PMID 29167569)
- UGT3A2: single-cell sequencing (PMID 29167569)
